Relations of Homo sapiens GRHL3 in MSigDB transcription factor motif sets, through Pathway Commons

GRHL3 has its expression controlled by HAND1; MAF; MAX; MYC; MYOD1; MYOG; PAX4; PAX5; PCBP1; POU2F1; REPIN1; RUNX1; RUNX2; SMAD1; SRF; STAT4; TCF3; TFCP2; VSX1; ZEB1; ZHX2.